IVNS1ABP (Homo sapiens): relations recorded in MSigDB transcription factor motif sets

IVNS1ABP has its expression controlled by ATF1; CREB1; HNF1A; LEF1; MAX; MAZ; MYC; NF1; RORA; SP1; TCF3.